Organism: Rattus norvegicus
Source: Rat Genome Database disease ontology annotations
Evidence codes: ISO sequence orthology

Genes annotated directly (1):
- Serpinf1 (serpin family F member 1): ISO PMID:12957143

Disease: Sickle Cell Retinopathy
This represents the effects of arteriolar and capillary occlusions in the retina as a result of sickle cell anemia.
Identifier: DOID:9007835
Parent terms: is a sickle cell anemia; is a retinal disease
